Organism: Schizosaccharomyces pombe
Source: Gene Ontology annotations
Aspect: molecular function
Evidence codes: IBA biological aspect of ancestor; IDA direct assay; IEA electronic annotation; IMP mutant phenotype

Genes annotated directly (1):
- ade1: enables, IMP PMID:3502942; IDA PMID:967158; IEA; IBA

GO term: phosphoribosylformylglycinamidine cyclo-ligase activity
Catalysis of the reaction: 2-(formamido)-N(1)-(5-phospho-D-ribosyl)acetamidine + ATP = 5-amino-1-(5-phospho-D-ribosyl)imidazole + ADP + 2 H+ + phosphate.
Identifier: GO:0004641
Parent terms: is a cyclo-ligase activity
